Organism: Gallus gallus
Source: Gene Ontology annotations
Aspect: molecular function
Evidence codes: IBA biological aspect of ancestor; IEA electronic annotation

Genes annotated directly (1):
- A0A8V0ZIN8: enables, IEA; IBA

GO term: pantetheine-phosphate adenylyltransferase activity
Catalysis of the reaction: ATP + pantetheine 4'-phosphate = 3'-dephospho-CoA + diphosphate.
Identifier: GO:0004595
Synonyms: ATP:pantetheine-phosphate adenylyltransferase activity; phosphopantetheine adenylyltransferase activity
Parent terms: is a adenylyltransferase activity
